Organism: Homo sapiens
Source: ChEA3 tissue library, skin
Content: genes co-expressed with the factor in samples of this tissue

Co-expressed genes (300):
MOGAT3, CNR2, CNDP1, MS4A10, PDE11A, RP1-34L19.1, LRRC74B, IDO2, KB-1980E6.2, RP11-15G8.1, LLNLF-187D8.1, PCDHB1, SLC29A4, TFAP4, CCNB3P1, RSKR, ZNF70, PGBD4, KCNMB1, ANKS4B, TRIM72, ZNF99, EFCAB11, KLHL30, TPH1,
HIF3A, OR7D2, XKR4, ZBTB8B, RP5-994D16.11, GDPGP1, RP11-484L7.1, GPR83, FFAR2, U2AF1L4, AMER3, RP11-503N18.5, ZNF716, PLCE1, ZNF891, ALG14, USHBP1, MAP3K15, CRPPA, SLC26A4, ZNF527, SLC3A1, ZNF320, ZNF268, RAD51C,
STK31, LGI1, CYP1A2, RP11-44F14.1, CCL16, ZNF98, MIR9-1HG, OLAH, TRIM41, NEK5, C10orf67, MOBP, RP11-354K4.1, HNF1B, AFMID, SLC9A4, MARVELD3, PEAK3, MMACHC, TIPE1, NPFFR1, CDH7, DDX25, AC083899.1, RP11-111M22.2,
AC073065.3, ZNF554, AICDA, KLHL33, NIFKP4, H2BC26, CACNA1A, BTBD7P1, KLLN, PLEKHD1, ZNF333, PDE4C, RSRC1, SLC2A4, TBR1, FER1L5, NKAP, PTGES3L, ZNF397, SIGLEC10, ZNF774, NUGGC, GPLD1, ASGR1, RP1-296G17.3,
RUNDC3A, SPIRE2, SLC5A5, KIAA1210, RPS2P45, HCAR1, ZYG11A, MYH7B, SUZ12P1, RP11-44M6.3, GP2, RP11-536P16.8, IMPG2, SHOX, SLC60A2P1, SLC13A5, SULT1C2, RHD, RNFT2, SYT12, RP11-507M3.1, GPALPP1, PCDHB9, PCNX2, LANCL3,
RPLP0P2, ERCC4, UPB1, C6orf141, PPIL6, NOX4, TMEM191C, CTB-134H23.3, CCDC27, ZNF969P, ZNF578, ZNF200, SULT1A1, CRB1, PTGIR, RP11-680E19.1, TRIM58, GSG1, RBM20, SYCP3, RP11-317P15.6, C16orf54, TLCD2, RP11-617J18.1, CD3G,
CACNA1D, GS1-466O4.5, MYO3B, ZNG1E, CCDC158, RIPPLY3, IGHVIII-47-1, AC114755.2, SPATA21, TRIM73, RIMS2, B3GNTL1P2, NOL4, PROSER3, RPL37P21, BROX, GS1-466O4.3, ZNF66, H2ACP1, SAG, CDKL1, SCRG1, BTG4P1, DEFB130A, RP11-1236K1.1,
RP11-762J3.1, CTB-83J4.3, SCUBE1, RPL7AP13, CA5A, IGHD2OR15-2A, IGHD2OR15-2B, RP11-677O4.5, TSPY14P, USP9YP18, LSM1P2, AC010154.2, SSTR2, IGHVII-65-1, ELOCP12, ELOCP6, ZNF26, REXO1L9P, ELOCP10, ELOCP34, AC005042.1, AC006499.9, AC008622.1, AC009121.1, AC011380.1,
AC012363.1, AC016734.1, AC018902.1, AC022210.1, AC026449.1, AC055866.1, AC063956.1, AC063956.2, AC069499.1, AC073130.2, AC104581.1, AC105009.1, AL138751.1, AL158839.1, AL162426.1, AL356135.1, AP001888.1, CH17-184J24.2, CH17-184J24.3, CH17-184J24.4, CH17-220P3.1, CH17-220P3.2, CH17-220P3.3, CR759815.1, CR847794.1,
CT476828.15, CT476828.7, CT476828.8, GU182339.6, GU182343.5, GU182351.11, GU182354.3, GU182354.5, GU182358.3, IGHD1-1, IGHD1-14, IGHD1-20, IGHD1-26, IGHD1-7, IGHD1OR15-1A, IGHD1OR15-1B, IGHD2-21, IGHD4-11, IGHD4-17, IGHD4-23, IGHD4-4, IGHD4OR15-4A, IGHD4OR15-4B, IGHD5-12, IGHD5-18,
IGHD5-24, IGHD5-5, IGHD5OR15-5A, IGHD5OR15-5B, IGHD6-13, IGHD6-19, IGHD6-25, IGHD6-6, IGHD7-27, IGHV1OR16-2, IGHVIII-22-2, REXO1L10P, RP1-66C13.2, RP11-145M9.2, RP11-147B8.3, RP11-157B13.10, RP11-23E10.5, RP11-324E6.8, RP11-32B5.4, RP11-483E23.12, RP11-536P16.11, RP6-166C19.17, RP6-166C19.18, RP6-166C19.20, RP6-166C19.23,
SPDYE13, TRBD1, TRDD1, TRDD2, TRDD3, USP9YP24, VN1R105P, WI2-1043J20.1, XXBAC-BCX105G6.11, RP11-1437A8.2, IGHVII-67-1, RP11-395E19.5, CTD-2057D4.2, AC010518.3, NMTRS-TGA3-1, RP11-468N14.8, RP11-76H14.5, RP4-655C5.7, RP11-529J17.5, RP11-413N13.1, RP11-586K12.5, USP9YP16, IGHVIII-67-3, PNPLA4P1, TRIM60P10Y

Transcription factor: ZNF492 (zinc finger protein 492)
